Organism: Homo sapiens
Source: Gene Ontology annotations
Aspect: biological process
Evidence codes: IEA electronic annotation

Genes annotated directly (1):
- LEP (leptin): involved in, IEA

GO term: cellular response to L-ascorbic acid
Any process that results in a change in state or activity of a cell (in terms of movement, secretion, enzyme production, gene expression, etc.) as a result of an L-ascorbic acid (vitamin C) stimulus.
Identifier: GO:0071298
Synonyms: cellular response to L-ascorbate; cellular response to vitamin C
Parent terms: is a response to L-ascorbic acid; is a cellular response to vitamin; is a cellular response to monosaccharide stimulus
